Hyperpituitarism
Homo sapiens, Harmonizome dataset DISEASES Text-mining Gene-Disease Association Evidence Scores 2025

Set type: disease
Association: gene-disease associations from automated text-mining of biomedical literature
Measurement: association by text-mining

Genes (272):
IGF1, SST, GHR, PRL, GHRH, POMC, GH1, SSTR5, AIP, SSTR2, GH2, TRH, INS, SSTR1, CSH1, MEN1, CSH2, GPR101, IGFBP3, PRKAR1A, SSTR3, GHRHR, GNAS, TBX19, SSTR4,
GCG, SNED1, CRH, IGF2, GNRH1, IGFBP1, CDKN1B, PTH, IGF1R, GHRL, VIP, POU1F1, DRD2, GAST, GHSR, USP8, LEP, INSR, PRKACB, BGLAP, CHGA, SHBG, AVP, NR5A1, PRKACA,
PPY, REN, PRKACG, IGFBP2, TSHB, PROP1, SOCS2, PRLR, GHDC, GIP, ADIPOQ, KL, GIPR, CORT, IRS1, USP48, STAT5B, TP53, SCT, ESR1, ALB, AKT1, PDE11A, RET, SYP,
MTOR, FGF23, GLP1R, IGFBP5, DPP4, MLN, IGFALS, STAT5A, SDHD, GAL, ARRB1, AGPAT2, PTTG1, IL6, JAK2, HPGD, ARRB2, CRP, TG, ACE, IGF2R, SLCO2A1, PPARG, AHR, CISH,
SDHB, FSHB, NTS, PIK3CA, CDH1, PIK3CG, CDKN2C, CYP19A1, NR3C1, HNF1A, SDHA, HSD11B1, CDC73, PIK3CB, PIK3CD, OXT, EGF, TRHR, AVPR1B, TNF, GPT, PDE8B, IRS2, TNFRSF11B, HSD11B2,
MC2R, CCK, NPY, SOST, TNFSF11, ATP4A, ATP12A, NF1, RETN, CYP11B2, TSHR, TGFB1, RETNLB, SHOX, PTHLH, FGF21, AGT, SLC2A4, AGRP, PAPPA2, TAC1, CREB1, CASR, EGFR, BRAF,
CTNNB1, CABLES1, LPL, NPPA, IGFBP4, NAMPT, MSTN, PTEN, PLAGL1, SLC5A2, CYP11B1, FGF10, SRC, SDHAF2, SERPINA7, FGF8, FLNA, CIDEC, IL1B, FGF2, FGF4, TPO, PXDNL, NR3C2, MGMT,
PXDN, PIK3C3, STAT3, APOA1, KISS1, IGFBP6, PAPPA, ESRP1, FGF18, CDKN2A, KCNAB2, LHX3, NPPB, FGF22, FGF16, TMEM127, MAPK3, FGF3, FGF17, AMH, ENO2, FGF6, FGFR4, FGF20, FGF7,
SDHC, FGF5, SHC1, HESX1, FGF9, SERPINE1, MAX, LIPC, SCGB1D4, PRKAR1B, IGSF1, CCND1, EPO, LEPR, LIPE, ZFAND3, RUNX2, ACTB, APOB, HMGA2, GRP, GATA2, FOS, HSD3B2, BSCL2,
DRD5, MYC, FNDC5, CYP17A1, CGA, SOCS1, CDKN3, DKK1, GDNF, GAPDH, EDN1, CDKN1A, GC, AKNAD1, DENND11, NKX2-1, GFRA4, KLK3, GCK, NTRK1, DRD1, GNRHR, GNAI2, CRHR1, SERPINA6,
JUN, GATA3, CKB, CKM, PEBP1, MYH14, ARMC5, CKMT2, CKMT1B, MMP9, TSC2, MC4R, ESR2, NEUROD1, L3HYPDH, RPS6KB1, BMP4, TTR, CETP, PDE2A, BCL2, WWC3
